urea transmembrane transporter activity
Candida parapsilosis CDC317, Gene Ontology annotations

Enables the transfer of urea from one side of a membrane to the other. Urea is the water soluble compound H2N-CO-NH2.

Identifier: GO:0015204
Parent terms: is a transmembrane transporter activity
Aspect: molecular function
Evidence codes: IEA electronic annotation

Genes annotated directly: enables, IEA (4):
CPAR2_700990, DUR4, CPAR2_403220, CPAR2_801110
